GO term: response to amyloid-beta
Species: Mus musculus
Database: Gene Ontology annotations
Description: Any process that results in a change in state or activity of a cell or an organism (in terms of movement, secretion, enzyme production, gene expression, etc.) as a result of a amyloid-beta stimulus.
Identifier: GO:1904645
Synonyms: response to beta-amyloid
Parent terms: is a response to nitrogen compound; is a response to oxygen-containing compound
Child terms with annotated genes: cellular response to amyloid-beta (44)
Aspect: biological process
Evidence codes: IDA direct assay; IEA electronic annotation; IGI genetic interaction; IMP mutant phenotype; ISO sequence orthology

Genes annotated directly (10):
- Ager (advanced glycosylation end product-specific receptor): involved in, IGI with ComplexPortal:CPX-1134 (occurs in entorhinal cortex) PMID:18367618
- Cacna1a (calcium channel, voltage-dependent, P/Q type, alpha 1A subunit): involved in, IEA; ISO
- Cacna1b (calcium channel, voltage-dependent, N type, alpha 1B subunit): involved in, ISO
- Calcr (calcitonin receptor): involved in, IEA; ISO
- Chrna7 (cholinergic receptor, nicotinic, alpha polypeptide 7): involved in, IMP (occurs in hippocampal formation; regulates long-term synaptic potentiation; occurs in hippocampal formation; regulates learning or memory) PMID:19118188
- Fyn (Fyn proto-oncogene, Src family tyrosine kinase): involved in, IGI with Prnp (occurs in cerebral cortex neuron) PMID:22820466
- Mmp2 (matrix metallopeptidase 2): involved in, IDA (happens during late adult stage; occurs in microglial cell) PMID:28912710; IEA
- Mmp9 (matrix metallopeptidase 9): involved in, IDA (occurs in microglial cell) PMID:28912710; IEA
- Prnp (prion protein): involved in, IGI with Fyn (occurs in cerebral cortex neuron) PMID:22820466
- Ramp3 (receptor (calcitonin) activity modifying protein 3): involved in, IEA; ISO

Further genes annotated to more specific terms (40):
Abcc1 Adrb2 Apoa1 Apoa2 Apob Apoe App Atp1a3 Bace1 Cacna2d1 Cacnb1 Cd36 Cdk5 Epha4 Ephb2 Fcgr2b Foxo3 Fpr2 Fpr3 Gja1 Grm5 Gsk3b Icam1 Igf1 Igf1r
Itga4 Lcn2 Lgmn Lrp1 Ngfr Parp1 Psen1 Sirt1 Snx6 Syk Tlr4 Tlr6 Trem2 Tyrobp Vcam1
